Organism: Homo sapiens
Source: Human Reference Atlas ASCT+B tables
Organ: allen brain
References: Siletti, Kimberly et al. 2022. "Transcriptomic diversity of cell types across the adult human brain." bioRxiv. https://doi.org/10.1101/2022.10.12.511898; https://doi.org/10.1101/2022.10.12.511898

Gene markers (3):
NDST4, LEF1, OTX2

Cell type: Splat_360, allen brain
Located in: midbrain (mesencephalon)
